Organism: Xenopus tropicalis
Source: Alliance of Genome Resources disease annotations
Evidence codes: IEA electronic annotation

Associated genes (1):
- uqcc2 (ubiquinol-cytochrome c reductase complex assembly factor 2): implicated via orthology, IEA based on UQCC2 (Hsa)

Disease: mitochondrial complex III deficiency nuclear type 7
A mitochondrial complex III deficiency that has material basis in homozygous mutation in the UQCC2 gene on chromosome 6p21.
Identifier: DOID:0080116
Synonyms: MC3DN7
Parent terms: is a mitochondrial complex III deficiency
